Compound: SAPPANONE A TRIMETHYL ETHER
Species: Homo sapiens
Database: DGIdb

Targets (4):
- MAPK1 (mitogen-activated protein kinase 1): DTC
- CYP3A4 (cytochrome P450 family 3 subfamily A member 4): DTC
- VDR (vitamin D receptor): DTC
- MAPT (microtubule associated protein tau): DTC
